# metabolism disorders

Organism: Homo sapiens
Source: Harmonizome dataset GAD Gene-Disease Associations
Set type: disease
Association: gene-disease associations curated from genetic association studies
Measurement: genetic association by data aggregation from genome-wide association and other genetic association studies

disease cluster belonging to disease group metabolic (Genetic Association Database)

Genes (15):
ACAT2, COL5A2, CYP2C19, F2, GBE1, IL1R1, IL6, ITGB3, LDLR, LIPC, LMNA, SELE, SELP, TGFB1, THBS1
